# neuropeptide Y receptor activity

Organism: Canis lupus familiaris
Source: Gene Ontology annotations
Aspect: molecular function
Evidence codes: IEA electronic annotation

Combining with neuropeptide Y to initiate a change in cell activity.

Genes annotated directly: enables, IEA (8):
- GPR83 (G protein-coupled receptor 83)
- NPY1R (neuropeptide Y receptor Y1)
- NPY2R (neuropeptide Y receptor Y2)
- NPY4R (neuropeptide Y receptor Y4)
- NPY5R (neuropeptide Y receptor Y5)
- PRLHR (prolactin releasing hormone receptor)
- PROKR2 (prokineticin receptor 2)
- QRFPR (pyroglutamylated RFamide peptide receptor)

Identifier: GO:0004983
Parent terms: is a neuropeptide receptor activity
Child terms with annotated genes: peptide YY receptor activity (4); pancreatic polypeptide receptor activity (3)
